spermine oxidase activity
Drosophila melanogaster, Gene Ontology annotations

Catalysis of the reaction: H2O + O2 + spermine = 3-aminopropanal + H2O2 + spermidine. Weak activity with N(1)-acetylspermine. The Arabidopsis thaliana enzyme converts norspermine to norspermidine.

Identifier: GO:0052901
Parent terms: is a polyamine oxidase activity
Aspect: molecular function
Evidence codes: ISS sequence or structural similarity

Genes annotated directly (1):
- CG7737 (uncharacterized protein): enables, ISS
